Organism: Danio rerio
Source: Gene Ontology annotations
Aspect: biological process
Evidence codes: IEA electronic annotation

Genes annotated directly (1):
- cox10: involved in, IEA

Further genes annotated to more specific terms (24):
- uqcc4
- ttc19 (tetratricopeptide repeat domain 19)
- coa3a
- bcs1l (BCS1 ubiquinol-cytochrome c reductase complex chaperone)
- pet100
- cox18
- cox20
- coa6
- coa7
- uqcc2
- sco1
- lyrm7 (LYR motif containing 7)
- uqcc6
- smim20 (small integral membrane protein 20)
- cox7a1
- coa3b
- ptpmt1 (protein tyrosine phosphatase mitochondrial 1)
- tmem223 (transmembrane protein 223)
- stmp1 (short transmembrane mitochondrial protein 1)
- sco2
- coa5
- coa4
- uqcc3
- coa1

GO term: cytochrome complex assembly
The aggregation, arrangement and bonding together of a cytochrome complex. A cytochrome complex is a protein complex in which at least one of the proteins is a cytochrome, i.e. a heme-containing protein involved in catalysis of redox reactions.
Identifier: GO:0017004
Parent terms: is a protein-containing complex assembly
Child terms with annotated genes: respiratory chain complex IV assembly (17); respiratory chain complex III assembly (8)
